antigen processing and presentation of endogenous antigen
Mus musculus, miEAA, miRPathDB GO Biological process mature

microRNAs (19):
mmu-miR-1224-5p, mmu-miR-1960, mmu-miR-1968-5p, mmu-miR-291a-5p, mmu-miR-291b-5p, mmu-miR-3058-5p, mmu-miR-3074-1-3p, mmu-miR-3077-3p, mmu-miR-328-3p, mmu-miR-331-3p, mmu-miR-335-5p, mmu-miR-3475-3p, mmu-miR-378a-3p, mmu-miR-409-3p, mmu-miR-486a-5p, mmu-miR-486b-5p, mmu-miR-493-3p, mmu-miR-5133, mmu-miR-673-3p
